ionotropic glutamate receptor signaling pathway
Gallus gallus, Gene Ontology annotations

The series of molecular signals initiated by glutamate binding to a glutamate receptor on the surface of the target cell, followed by the movement of ions through a channel in the receptor complex, and ending with the regulation of a downstream cellular process, e.g. transcription.

Identifier: GO:0035235
Synonyms: ionotropic glutamate receptor signalling pathway
Parent terms: is a glutamate receptor signaling pathway; is a ligand-gated ion channel signaling pathway
Child terms with annotated genes: AMPA selective glutamate receptor signaling pathway (1)
Aspect: biological process
Evidence codes: IBA biological aspect of ancestor; IEA electronic annotation

Genes annotated directly (3):
- GRIN3A (glutamate ionotropic receptor NMDA type subunit 3A): involved in, IBA
- GRIN3B (glutamate ionotropic receptor NMDA type subunit 3B): involved in, IBA
- GRIN1 (glutamate ionotropic receptor NMDA type subunit 1): involved in, IBA; IEA

Genes annotated directly: involved in, IEA (11):
GRIA2, GRID2, GRIA4, GRIA1, GRIK3, GRIN2B, GRIK1, KBP, GRIN2A, GRIN2C, GRIK4

Further genes annotated to more specific terms (1):
- A0A8V0YDX3
